ventricular cardiac muscle tissue development
Homo sapiens, miEAA, miRPathDB GO Biological process mature

microRNAs (9):
hsa-miR-128-3p, hsa-miR-144-3p, hsa-miR-146a-5p, hsa-miR-181a-5p, hsa-miR-184, hsa-miR-199a-5p, hsa-miR-422a, hsa-miR-574-3p, hsa-miR-6761-3p
